ZNF780B (zinc finger protein 780B)
Homo sapiens, ChEA3 tissue library, prostate

Content: genes co-expressed with the factor in samples of this tissue

Co-expressed genes (300):
ZNF780A, ZNF708, ZNF528, ZNF280D, BRWD1, ZNF493, ZFP14, ZNF808, UBN2, DPY19L3, SCAI, ZNF606, ZNF559, N4BP2L2, ZNF320, ZNF431, ZBTB37, ZNF529, PHC3, VPS13C, ATM, PIAS2, KANSL1L, SECISBP2L, ZNF33B,
TNRC6B, KRABD5, ZNF782, MPV17L, ZKSCAN1, ZNF417, NKTR, SMAD2, ZNF621, ZNF587, ZNF283, ZNF559-ZNF177, SPG11, ZDHHC21, GK5, PUS7L, MKLN1, ATG2B, TTC3, PCMTD1, RALGAPA1, SHPRH, BLTP1, ZNF891, MRTFB,
GCC2, ATRX, ZNF233, ZNF841, MON2, MPDZ, ZNF790, TRPM7, DCAF16, MBD5, ZNF84, ZNF721, CLASP2, N4BP2, ZNF141, PLEKHA5, ZNF483, RP11-124L9.2, ZFP30, ZNF776, DDX17, ZNF268, ZNF37BP, TET2, BMS1P1,
DNAL1, ZNF224, ZNF507, ZNF264, ZNF667, ZNF546, MED28, ZNF254, PIKFYVE, ZNF451, ABCA5, ZNF43, CPLANE1, AGO3, ZNF181, ADGRV1, NAIP, DMXL2, AVL9, CHD6, LONP2, ZNF568, AKAP11, POLI, ZNF573,
ZFYVE16, USF3, POU5F2, SBF2, GOLGB1, ZNF549, RBM12B, ZNF587B, BIRC6, ZNF91, SYNRG, CFAP70, WDFY3, DOP1A, HOOK3, SENP6, ZNF562, AL354822.1, TEX9, RP11-1023L17.1, FSIP2, ZNF37A, INTS6, SYNJ2BP, ATAD2B,
ZNF577, CCDC144BP, TIGD1, RPAP2, BLOC1S6, ZNF470, ZNF765, ZNF382, HLA-DQA1, NOPCHAP1, ZNF480, ZBTB44, SCAF11, FAM241A, MAGI1, TXLNGY, FBXL20, THUMPD1, ATP8A1, TAB3, KMT2C, ZNF226, TBCK, B4GALNT2, BBIP1,
CCDC14, ZNF426, ZNF445, HERC1, NHLRC2, INO80D, RANBP2, ZNF586, CCDC171, MLH3, MAPKAPK5, TOGARAM1, SENP7, ZNF432, THAP6, USP33, CATSPER2, AC092881.1, LPP, ATP9B, HELZ, LRP2BP, ZNF814, LNPEP, MDM4,
MYO9A, ZBTB25, PCCA, EPC1, HYCC2, ZNF506, MIPOL1, SFT2D2, ZNF235, HERC2P9, PCNX4, STEAP2, FBXL4, DNAJB14, ATF7IP, GPATCH2L, OGT, REV3L, ZNF33A, ALG13, RP11-226E21.4, CCDC125, GRK3, UTRN, MSI2,
MYSM1, SPICE1, SLC35A3, USP34, NEDD4, KPNA5, PYGO1, STX17, ZNF429, TAOK1, ZSCAN30, TVP23C, DTWD1, ZNF737, FRK, ARID1B, DDHD1, WDPCP, PFN1P2, AC074141.3, PDE3B, ZNF418, ANKRD36, RELCH, CLN5,
ACADSB, FBXO25, GUSBP2, LRP6, ZMAT1, MORC4, ZNF652, ARL17B, CC2D2A, ORC4, SMG1, SNAPC3, ARID2, AFF1, MBTD1, SAR1B, ZNF850, TUT4, MGA, ZNF333, LRCH3, CENPC, NPHP3, PCDHGA8, PLEKHM3,
SLX4IP, TRIP11, PPIP5K2, ZNF519, ICA1L, LONRF2, PSMD10P1, ZBTB20, TTC21B, CYP4V2, ICE2, DLEU1, ZNF253, ZNF440, EXOSC6, RPAIN, SLC60A2, RC3H1, FGF13, ZNF880, ZNF793, ZNF207, ZNF717, C12orf76, NOTCH2NLA,
DENND4C, DNAJC10, AC073333.1, BRAF, NFAT5, CTD-2245F17.3, SMG1P1, LRRC37A3, CARF, RABEP1, RGPD6, ARIH1, POLK, PCBD2, CFLAR, KIAA0825, TTC6, MYEF2, ZNF189, ASH1L, ZNF321P, DPH6, ZNF552, ZNF26, CSPG4P12
